Organism: Aspergillus nidulans FGSC A4
Source: Gene Ontology annotations
Aspect: biological process
Evidence codes: IEA electronic annotation; IMP mutant phenotype

Genes annotated directly (2):
- gcy1 (putative glycerol dehydrogenase Gcy1): involved in, IEA
- ANIA_00388 (uncharacterized protein): acts upstream of or within, IMP PMID:26580075

Further genes annotated to more specific terms (5):
- xdhA
- ANIA_08109 (uncharacterized protein)
- ANIA_08552 (L-arabinitol 4-dehydrogenase-like protein ladC)
- ANIA_02666 (NAD(P)-dependent alcohol dehydrogenase)
- ANIA_04336 (L-arabinitol 4-dehydrogenase-like protein ladB)

GO term: arabinose catabolic process
The chemical reactions and pathways resulting in the breakdown of arabinose, arabino-pentose.
Identifier: GO:0019568
Synonyms: arabinose breakdown; arabinose catabolism; arabinose degradation
Parent terms: is a pentose catabolic process; is a arabinose metabolic process
Child terms with annotated genes: L-arabinose catabolic process (5)
